GO term: transcription by RNA polymerase I
Species: Macaca mulatta
Database: Gene Ontology annotations
Description: The synthesis of RNA from a DNA template by RNA polymerase I (RNAP I), originating at an RNAP I promoter.
Identifier: GO:0006360
Synonyms: transcription from Pol I promoter; transcription from RNA polymerase I promoter
Parent terms: is a DNA-templated transcription
Child terms with annotated genes: transcription initiation at RNA polymerase I promoter (8); transcription elongation by RNA polymerase I (10); termination of RNA polymerase I transcription (3); nucleolar large rRNA transcription by RNA polymerase I (4)
Aspect: biological process
Evidence codes: IBA biological aspect of ancestor; IEA electronic annotation

Genes annotated directly (3):
- POLR2F (RNA polymerase II, I and III subunit F): involved in, IBA
- UBTF (upstream binding transcription factor): involved in, IBA; IEA
- SPTY2D1 (SPT2 chromatin protein domain containing 1): involved in, IBA

Genes annotated directly: involved in, IEA (6):
POLR1A, POLR1G, RRN3, TAF1A, TAF1B, TAF1C

Further genes annotated to more specific terms (11):
- POLR2H (RNA polymerase II, I and III subunit H)
- TTF1 (transcription termination factor 1)
- POLR2E (RNA polymerase II, I and III subunit E)
- POLR1H (RNA polymerase I subunit H)
- POLR1C (RNA polymerase I and III subunit C)
- TAF1 (TATA-box binding protein associated factor 1)
- POLR1E (RNA polymerase I subunit E)
- CAVIN1 (caveolae associated protein 1)
- POLR1B (RNA polymerase I subunit B)
- TCOF1 (treacle ribosome biogenesis factor 1)
- POLR1F (RNA polymerase I subunit F)
